GO term: proton transmembrane transporter activity
Species: Macaca mulatta
Database: Gene Ontology annotations
Description: Enables the transfer of a proton from one side of a membrane to the other.
Identifier: GO:0015078
Synonyms: hydrogen ion transmembrane transporter activity; proton transporter activity
Parent terms: is a monoatomic cation transmembrane transporter activity
Child terms with annotated genes: 3-sulfino-L-alanine: proton, glutamate antiporter activity (2); cytochrome-c oxidase activity (6); acetylcholine:proton antiporter activity (1); quinol-cytochrome-c reductase activity (5); NADH dehydrogenase (ubiquinone) activity (26); P-type proton-exporting transporter activity (2); proton-translocating NAD(P)+ transhydrogenase activity (1); proton channel activity (31); solute:proton symporter activity (18); monoamine:proton antiporter activity (4); polyamine:proton antiporter activity (1); azole:proton antiporter activity (1); proton-transporting ATPase activity, rotational mechanism (29); metal cation:proton antiporter activity (23); chloride:proton antiporter activity (2); L-glutamate:proton antiporter activity (2); glycine:proton antiporter activity (1); gamma-aminobutyric acid:proton antiporter activity (1); polyspecific organic cation:proton antiporter activity (2)
Aspect: molecular function
Evidence codes: IBA biological aspect of ancestor; IEA electronic annotation

Genes annotated directly (4):
- ATP6V1C1 (ATPase H+ transporting V1 subunit C1): enables, IEA | contributes to, IEA
- UCP1 (uncoupling protein 1): enables, IBA; IEA
- UCP2 (uncoupling protein 2): enables, IBA; IEA
- UCP3 (uncoupling protein 3): enables, IBA; IEA

Genes annotated directly: contributes to, IEA (4):
ATP6V1D, ATP6V1G1, ATP6V0D1, ATP6V0A2

Genes annotated directly: enables, IEA (31):
- A0A1D5QMD2
- A0A5F7ZJD3
- ATP5MC1 (ATP synthase membrane subunit c locus 1)
- ATP5MC2 (ATP synthase membrane subunit c locus 2)
- ATP5MC3 (ATP synthase membrane subunit c locus 3)
- ATP5ME (ATP synthase membrane subunit e)
- ATP5MG (ATP synthase membrane subunit g)
- ATP5PB (ATP synthase peripheral stalk-membrane subunit b)
- ATP5PD (ATP synthase peripheral stalk subunit d)
- ATP5PF (ATP synthase peripheral stalk subunit F6)
- ATP6 (ATP synthase F0 subunit 6)
- ATP6V0B (ATPase H+ transporting V0 subunit b)
- ATP6V0C (ATPase H+ transporting V0 subunit c)
- ATP6V1B1 (ATPase H+ transporting V1 subunit B1)
- ATP6V1C2 (ATPase H+ transporting V1 subunit C2)
- ATP8 (ATP synthase F0 subunit 8)
- DPH2 (diphthamide biosynthesis 2)
- F6ZYK2
- F7ALL9
- LOC114677611 (V-type proton ATPase 16 kDa proteolipid subunit c pseudogene)
- LOC699117 (ATP synthase subunit d, mitochondrial-like)
- LOC706691 (ATP synthase, H+ transporting, mitochondrial Fo complex, subunit C3 (subunit 9)-like)
- LOC707476 (ATP synthase, H+ transporting, mitochondrial Fo complex, subunit C1 (subunit 9)-like)
- SLC18A1 (solute carrier family 18 member A1)
- SLC18A2 (solute carrier family 18 member A2)
- SLC25A11 (solute carrier family 25 member 11)
- SLC25A14 (solute carrier family 25 member 14)
- SLC25A27 (solute carrier family 25 member 27)
- SLC25A4 (solute carrier family 25 member 4)
- SLC46A1 (solute carrier family 46 member 1)
- SLC4A11 (solute carrier family 4 member 11)

Further genes annotated to more specific terms (125):
A0A5F7Z7D4 A0A5F7ZMJ4 A0A5F7ZTZ8 A0A5F7ZY77 A0A5F8A9R9 A0A5F8A9X5 A0A5F8AG34 A0A5F8AJS7 A0A5K1VQ37 ASIC5 ATP12A ATP4A ATP5F1A ATP5F1B ATP5F1C ATP5F1D ATP5F1E ATP6V0A1 ATP6V0A4 ATP6V0D2 ATP6V0E1 ATP6V0E2 ATP6V1A ATP6V1B2 ATP6V1E1
ATP6V1E2 ATP6V1F ATP6V1G2 ATP6V1G3 ATP6V1H CHP1 CLCN3 CLCN7 COX1 COX2 COX3 COX7A1 CTNS CYC1 CYTB DONSON F7E5P0 F7GMK9 GHITM H9H4D5 HVCN1 LETM1 LOC107000847 LOC114669790 LOC700087
LOC705178 LOC712644 LOC721639 MT-CO2 ND1 ND2 ND3 ND4 ND4L ND5 ND6 NDUFA10 NDUFB7 NDUFS1 NDUFS2 NDUFS3 NDUFS4 NDUFS7 NDUFS8 NDUFV1 NDUFV2 NNT NOX5 OTOP1 OTOP2
OTOP3 SLC11A1 SLC11A2 SLC15A1 SLC15A2 SLC15A4 SLC16A1 SLC16A3 SLC17A5 SLC18A3 SLC18B1 SLC25A12 SLC25A13 SLC25A18 SLC2A13 SLC30A1 SLC30A2 SLC30A8 SLC32A1 SLC36A1 SLC36A2 SLC36A3 SLC38A3 SLC38A5 SLC45A1
SLC45A2 SLC45A3 SLC45A4 SLC47A1 SLC47A2 SLC7A11 SLC9A1 SLC9A2 SLC9A3 SLC9A4 SLC9A5 SLC9A6 SLC9A7 SLC9A8 SLC9A9 SLC9B1 SLC9B2 SLC9C1 SLC9C2 SLC9D1 STING1 SURF1 TCIRG1 TMEM175 UQCRFS1
